# Autoimmune Polyglandular Syndrome

Organism: Homo sapiens
Source: Harmonizome dataset DisGeNET Gene-Disease Associations
Set type: disease
Association: gene-disease associations curated from genetic association studies
Measurement: genetic association by data aggregation from genome-wide association and other genetic association studies

disease cluster belonging to disease group immune (Genetic Association Database)

Genes (13):
- FOXP3 (forkhead box P3)
- HLA-DQA1 (major histocompatibility complex, class II, DQ alpha 1)
- KLK3 (kallikrein related peptidase 3)
- AIRE (autoimmune regulator)
- IL15 (interleukin 15)
- HLA-DRB1 (major histocompatibility complex, class II, DR beta 1)
- SH2B2 (SH2B adaptor protein 2)
- NUDT11 (nudix hydrolase 11)
- HLA-DQB1 (major histocompatibility complex, class II, DQ beta 1)
- RBM45 (RNA binding motif protein 45)
- CTLA4 (cytotoxic T-lymphocyte associated protein 4)
- IL2RA (interleukin 2 receptor subunit alpha)
- STAT4 (signal transducer and activator of transcription 4)

Link: https://www.disgenet.org/browser/0/1/0/C4316913
